# positive regulation of protein localization to presynapse (GO:1905386)

Organism: Homo sapiens
Source: miEAA, GO Annotations indirect mature

microRNAs (28):
hsa-miR-744-5p hsa-miR-195-5p hsa-miR-891a-3p hsa-miR-572 hsa-miR-4667-3p hsa-miR-497-5p hsa-miR-5002-3p hsa-miR-7113-3p hsa-miR-339-5p hsa-miR-6793-3p hsa-miR-329-3p hsa-miR-4469 hsa-miR-8485 hsa-miR-103a-3p hsa-miR-603 hsa-miR-1470 hsa-miR-10a-5p hsa-miR-4641 hsa-miR-3688-5p hsa-miR-664a-3p hsa-miR-101-3p hsa-miR-885-3p hsa-miR-3941 hsa-miR-5093 hsa-miR-144-3p
hsa-miR-362-3p hsa-miR-378a-3p hsa-miR-7155-3p
